Organism: Homo sapiens
Source: miEAA, miRTarBase mature

microRNAs (16):
hsa-miR-1207-3p hsa-miR-1236-3p hsa-miR-150-5p hsa-miR-186-3p hsa-miR-2861 hsa-miR-3160-5p hsa-miR-3184-3p hsa-miR-4261 hsa-miR-4330 hsa-miR-4753-3p hsa-miR-4768-5p hsa-miR-6515-3p hsa-miR-670-5p hsa-miR-6752-3p hsa-miR-6809-3p hsa-miR-6833-3p

microRNA set: TMEM174
